Compound: SB-214111
Species: Homo sapiens
Database: Probes & Drugs

Targets (18):
- CYP2D6 (cytochrome P450 family 2 subfamily D member 6 (gene/pseudogene)): biochemical pActivity 4.96
- CYP3A4 (cytochrome P450 family 3 subfamily A member 4): biochemical pActivity 5.22
- HTR1F (5-hydroxytryptamine receptor 1F): cellular pActivity 6.5
- HTR1A (5-hydroxytryptamine receptor 1A): cellular pActivity 6.6
- ADRA1B (adrenoceptor alpha 1B): biochemical pActivity 5.6
- CYP1A2 (cytochrome P450 family 1 subfamily A member 2): biochemical pActivity 5.0
- HTR1E (5-hydroxytryptamine receptor 1E): cellular pActivity 5.8
- HTR2A (5-hydroxytryptamine receptor 2A): cellular pActivity 5.9
- HTR4 (5-hydroxytryptamine receptor 4): biochemical pActivity 5.6
- HTR2B (5-hydroxytryptamine receptor 2B): cellular pActivity 6.2
- HTR7 (5-hydroxytryptamine receptor 7): cellular pActivity 5.6
- HTR6 (5-hydroxytryptamine receptor 6): biochemical pActivity 8.3; cellular pActivity 8.05
- DRD2 (dopamine receptor D2): cellular pActivity 5.4
- HTR1D (5-hydroxytryptamine receptor 1D): cellular pActivity 6.6
- HTR1B (5-hydroxytryptamine receptor 1B): cellular pActivity 6.4
- CYP2C19 (cytochrome P450 family 2 subfamily C member 19): biochemical pActivity 4.34
- DRD3 (dopamine receptor D3): cellular pActivity 6.1
- HTR2C (5-hydroxytryptamine receptor 2C): cellular pActivity 6.0
